Disease: poor metabolism of thiopurines
Species: Mus musculus
Database: Alliance of Genome Resources disease annotations
Description: An inherited metabolic disease that is characterized by significantly reduced activity of an enzyme that helps the body process drugs called thiopurines.
Identifier: DOID:0080172
Synonyms: 6 alpha mercaptopurine sensitivity; thiopurine methyltransferase deficiency; thiopurine S-methyltransferase deficiency; TPMTD; TPMT deficiency
Parent terms: is a autosomal recessive disease; is a drug allergy; is a purine-pyrimidine metabolic disorder; is a inherited metabolic disorder
Child terms with annotated genes: poor metabolism of thiopurines 2 (1); poor metabolism of thiopurines 1 (1)
Evidence codes: TAS traceable author statement

Associated genes (1):
- Tpmt (thiopurine methyltransferase): implicated, TAS (Tpmt<tm1Rlng>) PMID:17510427

Further genes annotated to more specific terms (1):
- Nudt15 (nudix hydrolase 15)
